Organism: Homo sapiens
Source: Enrichr library ProteomicsDB 2020
Set type: proteins with high abundance in a cell line or tissue by mass spectrometry
Resource: https://www.proteomicsdb.org/

Genes (230):
ABCC1, ABCC3, ACLY, ACTN4, AFAP1L2, AHDC1, AHNAK2, AKR1B1, AKR1B10, AKR1C2, AKR1C3, AKR1D1, ALDH1A1, ALDH3A1, ALDH3A2, ALDH3B1, ANXA4, AP1S3, AP2A2, AP2B1, APEX1, APMAP, ARHGAP39, ARSL, ASB9,
ASPH, ATP2A2, B4GALT4, B4GALT7, BARD1, BCOR, BNIP2, CA12, CAMLG, CAPN2, CASZ1, CAV2, CBFA2T2, CEBPB, CEP290, CLPTM1, CNTN1, CPS1, CRIP1, CSPP1, CSRP1, CTDNEP1, DCBLD2, DNM1, DPY19L1,
DSTN, DUSP23, EGFR, EML1, ENTPD6, EPC1, EPDR1, EPHA2, EPHB2, EPHX1, ERGIC2, ESCO2, EVI5, FADS1, FADS2, FAU, FBXO21, FCER1G, FOSL2, G6PD, GALNT10, GCLC, GLIPR1, GNAI1, GNG12,
GPRC5A, GTF2IRD1, H2AC21, HACD3, HGD, HIGD2A, HKDC1, HMOX1, HPGD, HRAS, HSPA2, IFT81, IGF1R, IGFBP4, ITGB8, JAG1, KCTD15, KDM6A, KIFC3, KRT18, KRT7, KYNU, LACTB2, LARP6, LATS1,
LMCD1, LMTK2, LPCAT3, LYST, MACROH2A2, MANSC1, MANSC4, MATR3, MDP1, MGST1, MID1, MRPL12, MRPL33, MSRB3, MT-CYB, MT-ND6, MTUS1, MYADM, MYO15B, MYOF, NAT14, NCEH1, NDEL1, NDUFA5, NDUFS3,
NDUFS8, NIPA2, NME2P1, NNMT, NPTN, NQO1, NRCAM, ORMDL2, PCBD1, PDE4D, PDLIM5, PDXK, PFKFB3, PGD, PHF12, PHF21A, PIAS4, PIGG, PKD2, PLA2G4A, PLXNA2, POLI, PON2, POR, PPP1R37,
PRR12, PRUNE2, PSENEN, PTBP1, PTGES, PVR, RABIF, RBKS, RBM14, RBMS1, RBMS2, REST, RPL15, RPL23A, RPL26, RPL3, RPL35A, RPL9P8, RPLP1, RPS11, RPS2, RPS20, RPS5, RPS7, RSPRY1,
S100A4, SAMD4B, SDHC, SEC61B, SENP6, SFR1, SIK2, SLC27A2, SLC30A1, SLC35B3, SLC4A2, SLC61A1, SMAD3, SNX14, SPR, SREBF2, SRP72, SRXN1, STARD13, STEAP2, STRA6, SUPT7L, SUSD2, TBX3, TGM2,
TIMM50, TM4SF1, TMBIM6, TMEM123, TMEM50A, TMEM65, TMTC3, TMUB2, TNRC18, TNRC6C, TNS3, TP53I3, TRAM1, TRAM2, TRERF1, TRIM47, TSKU, TSPAN15, TSPAN4, TTC21B, TXNRD1, UGDH, USP40, VPS26A, WDR73,
YBEY, YIF1B, ZBTB2, ZBTB25, ZDHHC17

Gene set: Lung A-549 BTO:0000018 A549 R1
